Relations of Homo sapiens XAGE1A in curated interaction databases, through Pathway Commons

XAGE1A interacts with ADGRV1 (IntAct/BioGRID) [PMID 28514442]; BANP (IntAct/BioGRID) [PMID 25416956]; CABIN1 (IntAct/BioGRID) [PMID 28514442]; CELSR1 (IntAct/BioGRID) [PMID 28514442]; CELSR2 (IntAct/BioGRID) [PMID 28514442]; CELSR3 (IntAct/BioGRID) [PMID 28514442]; CHD8 (IntAct/BioGRID) [PMID 28514442]; DCAF1 (IntAct/BioGRID) [PMID 28514442]; DCHS1 (IntAct/BioGRID) [PMID 28514442]; E4F1 (IntAct/BioGRID) [PMID 28514442]; FAT1 (IntAct/BioGRID) [PMID 28514442]; FAT3 (IntAct/BioGRID) [PMID 28514442]; FAT4 (IntAct/BioGRID) [PMID 28514442]; FRAS1 (IntAct/BioGRID) [PMID 28514442]; FREM2 (IntAct/BioGRID) [PMID 28514442]; FZD3 (IntAct/BioGRID) [PMID 28514442]; HIRA (IntAct/BioGRID) [PMID 28514442]; HSPA14 (IntAct/BioGRID) [PMID 28514442]; MAD2L2 (IntAct) [PMID 29656893]; MDM2 (IntAct/BioGRID) [PMID 28514442]; PAXIP1 (BioGRID) [PMID 22990118]; PCDH7 (IntAct/BioGRID) [PMID 28514442]; PCDHGC3 (IntAct/BioGRID) [PMID 28514442]; PLA2G4A (BioGRID) [PMID 18330356]; RYBP (IntAct/BioGRID) [PMID 32296183].
XAGE1A interacts with SETBP1 (IntAct/BioGRID) [PMID 25416956]; SRRM2 (IntAct/BioGRID) [PMID 28514442]; TERF2 (IntAct/BioGRID) [PMID 28514442]; TERF2IP (IntAct/BioGRID) [PMID 28514442]; THAP12 (IntAct/BioGRID) [PMID 28514442]; TRIM55 (BioGRID) [PMID 31391242]; TRIM63 (BioGRID) [PMID 31391242]; TSPYL2 (IntAct/BioGRID) [PMID 32296183]; TUBB3 (IntAct/BioGRID) [PMID 28514442]; UBE2O (IntAct) [PMID 19549727]; WDR45 (IntAct/BioGRID) [PMID 28514442]; YAF2 (IntAct/BioGRID) [PMID 25416956]; YY1 (IntAct/BioGRID) [PMID 32296183]; ZBTB10 (IntAct/BioGRID) [PMID 28514442]; ZBTB33 (IntAct/BioGRID) [PMID 28514442]; ZC3H11A (IntAct/BioGRID) [PMID 28514442]; ZMYM1 (IntAct/BioGRID) [PMID 28514442]; ZNF446 (IntAct/BioGRID) [PMID 28514442]; ZNF496 (IntAct/BioGRID) [PMID 28514442]; ZNF511 (IntAct/BioGRID) [PMID 28514442]; ZNF574 (IntAct/BioGRID) [PMID 28514442]; ZNG1A (IntAct/BioGRID) [PMID 28514442].